Kinase: GRK6 (G protein-coupled receptor kinase 6)
Organism: Homo sapiens
Source: PTMsigDB
Category: kinase substrate sites curated by PhosphoSitePlus

Substrates and sites (7):
- ADRB2 (adrenoceptor beta 2): S355; S356
- CXCR4 (C-X-C motif chemokine receptor 4): S324; S325
- GRK6 (G protein-coupled receptor kinase 6): S484; T485
- IGF1R (insulin like growth factor 1 receptor): S1321
- LTB4R (leukotriene B4 receptor): T308
- NHERF1 (NHERF family PDZ scaffold protein 1): S290
- OCLN (occludin): S471
